Gene list: elasticum
Species: Homo sapiens
Database: Harmonizome dataset GeneRIF Biological Term Annotations
Set type: biological term
Association: gene-biological term associations from literature-supported statements describing functions of genes
Measurement: association by literature curation

Genes (16):
ABCC1, ABCC6, ALPL, CFH, ENPP1, GGCX, ICAM1, MGP, MMP2, MMP9, MYH11, SELE, SELL, SELP, VEGFA, XYLT1
